Organism: Homo sapiens
Source: Gene Ontology annotations
Aspect: biological process
Evidence codes: IBA biological aspect of ancestor; IDA direct assay; IEA electronic annotation; IMP mutant phenotype; ISS sequence or structural similarity

Genes annotated directly (8):
- CHMP4B (charged multivesicular body protein 4B): involved in, IMP in interaction with taxon 11676 PMID:17701905
- CHMP5 (charged multivesicular body protein 5): involved in, IMP in interaction with taxon 11676 PMID:15644320
- LRSAM1 (leucine rich repeat and sterile alpha motif containing 1): involved in, IMP PMID:15256501
- MVB12A (multivesicular body subunit 12A): involved in, IMP in interaction with taxon 11676 PMID:18005716; IBA
- MVB12B (multivesicular body subunit 12B): involved in, IMP in interaction with taxon 11676 PMID:18005716; IBA
- NEDD4 (NEDD4 E3 ubiquitin protein ligase): acts upstream of, IMP in interaction with taxon 11926 PMID:15126635
- PDCD6IP (programmed cell death 6 interacting protein): involved in, IDA PMID:18641129
- TSG101 (tumor susceptibility 101): involved in, IMP PMID:15126635; IMP in interaction with taxon 11676 PMID:18005716; ISS; IEA

Further genes annotated to more specific terms (17):
- VPS4B (vacuolar protein sorting 4 homolog B)
- CHMP4BP1 (charged multivesicular body protein 4B pseudogene 1)
- CHMP2B (charged multivesicular body protein 2B)
- CHMP3 (charged multivesicular body protein 3)
- CHMP6 (charged multivesicular body protein 6)
- VPS4A (vacuolar protein sorting 4 homolog A)
- VPS28 (VPS28 subunit of ESCRT-I)
- VPS37D (VPS37D subunit of ESCRT-I)
- CHMP4A (charged multivesicular body protein 4A)
- VPS37A (VPS37A subunit of ESCRT-I)
- VPS37B (VPS37B subunit of ESCRT-I)
- CHMP1A (charged multivesicular body protein 1A)
- CHMP4C (charged multivesicular body protein 4C)
- CHMP2A (charged multivesicular body protein 2A)
- CHMP7 (charged multivesicular body protein 7)
- VPS37C (VPS37C subunit of ESCRT-I)
- CHMP1B (charged multivesicular body protein 1B)

GO term: viral budding
A viral process by which enveloped viruses acquire a host-derived membrane enriched in viral proteins to form their external envelope. The process starts when nucleocapsids, assembled or in the process of being built, induce formation of a membrane curvature in the host plasma or organelle membrane and wrap up in the forming bud. The process ends when the bud is eventually pinched off by membrane scission to release the enveloped particle into the lumenal or extracellular space.
Identifier: GO:0046755
Parent terms: is a viral process; part of virion assembly
Child terms with annotated genes: viral budding via host ESCRT complex (22); viral budding from plasma membrane (14)
